GO term: endomembrane system
Species: Gallus gallus
Database: Gene Ontology annotations
Description: A collection of membranous structures involved in transport within the cell. The main components of the endomembrane system are endoplasmic reticulum, Golgi bodies, vesicles, cell membrane and nuclear envelope. Members of the endomembrane system pass materials through each other or though the use of vesicles.
Identifier: GO:0012505
Parent terms: is a cellular anatomical structure
Child terms with annotated genes: nuclear envelope (291); endosome (661); endoplasmic reticulum (1183); Golgi apparatus (958); clathrin-coated pit (53); transport vesicle (232); secretory granule (170); retromer complex (13); nuclear outer membrane-endoplasmic reticulum membrane network (717); spine apparatus (1); omegasome (3)
Aspect: cellular component
Further genes annotated only to more specific terms: 2514
Evidence codes: IBA biological aspect of ancestor; IEA electronic annotation; ISS sequence or structural similarity

Genes annotated directly (4):
- CHP1 (calcineurin like EF-hand protein 1): located in, ISS; IEA
- GDPD5 (glycerophosphodiester phosphodiesterase domain containing 5): located in, IEA; ISS
- TAAR1 (trace amine associated receptor 1): is active in, IEA
- TMEM41B (transmembrane protein 41B): located in, ISS; IEA

Genes annotated directly: located in, IEA (230):
A0A1D5NVB8, A0A1D5P9Q8, A0A8V0WZF8, A0A8V0X287, A0A8V0X4H2, A0A8V0X7J4, A0A8V0XJF1, A0A8V0XM53, A0A8V0XPZ1, A0A8V0Z1U8, A0A8V0ZCX9, AATK, ABCA3, ABCG1, ABCG4, ADAM22, AIG1, AP1B1, AP2B1, AP4E1, AP4S1, APLP2, APP, ARF1, ARHGAP33,
ASPH, ATP10A, ATP2C1, ATP2C2, ATP6AP1, ATP6AP1L, ATP8A1, ATP8B2, ATP8B4, ATP9A, ATP9B, B3GAT1L, BET1, CACFD1, CALR, CAMK1G, CANX, CCDC25, CDC42EP1, CDC42EP2, CDC42EP3, CDC42EP4, CDK5R2, CEP68, CEPT1,
CHMP6, CHMP7, CHPT1, CLGN, CLINT1, CLVS2, CPE, CREG1, CREG2, DFNB59, DNM1L, DRAM1, DRAM2, ENTPD4, ENTPD7, ERRFI1, FAF1, FAM198A, FAM198B, FIG4, FNDC3A, FNDC3B, FRK, GLCE, GOLT1A,
GOLT1B, HEPACAM, HS3ST3A1, HS3ST3B1L, HS3ST6, ICA1, IGF2R, ILDR1, ILDR2, JAK1, JAK2, JAK3, KCNQ1, KIAA0319, KIAA0319L, LAPTM4A, LAPTM4B, LAPTM5, LARS, LBR, LDLRAD1, LECT1, LLGL1, LMAN1L, LMAN2,
LMAN2L, LMTK2, LOC417192, LRIT1, LZTR1, M6PR, MAN1A1, MAN1A2, MAN1C1, MAP1LC3C, MARCHF11, MBTPS2, MFSD8, MGAM, MINAR1, MINAR2, MMD, MPPE1, MTMR1, MTMR4, MTMR7, MTOR, NBEA, NCSTN, NDFIP1,
NOS1, NPC1, NUCB2, OSBPL11, OSBPL8, PARD3B, PCSK7, PGAP3, PICALM, PICALML, PIP5K1B, PITPNM1, PITPNM2, PITPNM3, PKD1, PLD1, PLEKHF2, PLEKHM2, PRICKLE1, PTGES2, PTPN1, PTPN2, PTPRR, RAB11A, RAB11AL,
RAB11B, RAB27A, RAB38, RAB44, RAP2A, RAP2B, RASL10B, RHBDF1, RHBDF2, RND2, RND3, RNF5, RNFT1, RRAGA, RUFY3, SEC22B, SEC23B, SEC31A, SFT2D1, SFT2D2, SFT2D3, SI, SLC22A3, SLC27A1, SLC27A4,
SLC35B4, SLC35F1, SLC35F2, SLC35F6, SLC37A4, SLC6A4, SLC9A3R1, SLC9A3R2, SNAP47, SNX10, SNX11, SNX32, SNX5, SPHK1, SPINT1, SPNS2, SPPL3, SRI, STX12, STX7, SYT11, SYT4, SYT7, SYTL1, SYTL3,
TAP2, TBC1D24L, TM6SF2, TMEM106C, TMEM116, TMEM135, TMEM150B, TMEM150C, TMEM163, TMEM43, TMEM63A, TOR1A, TOR1AIP1, TOR1AIP2, TOR1B, TOR2A, TOR4A, TXNDC5, TYK2, UBIAD1, VAMP1, VAMP2, VAMP3, VAMP7, VPS39,
VPS45, VTI1A, VTI1B, ZDHHC12, ZFYVE27

Genes annotated directly: is active in, IBA (51):
A0A8V0X5D3, A0A8V0X6B3, A0A8V0XAP5, AGPAT3, AGPAT5, ALG2, CDK5RAP3, CHID1, CLPTM1L, CYB5D2, FKBP8, KDELC1, KDELC2, LCLAT1, LOC107050103, LPGAT1, LRPAP1, MOSPD2, PGRMC1, PLD3, PLD4, POGLUT1, RAB14, RAB18, RAB19,
RAB20, RAB21, RAB23, RAB43, RAB5B, RAB5C, RAB6A, RABL3, RNF139, RNF145, STX10, STX11, STX16, STX17, STX19, STX1A, STX3, TMCC1, TMCC2, TMCC3, TMEM199, TMEM230, TMX4, TSNARE1, VMP1,
WLS

Genes annotated directly: is active in, IBA | located in, IEA (5):
DNAJC1, NRBP1, RAB7L1, RAB32, LOC100859230
